# PGR (progesterone receptor)

Organism: Homo sapiens
Source: ChEA3 tissue library, upper GI
Content: genes co-expressed with the factor in samples of this tissue

Co-expressed genes (300):
DES, C4A, SGMS2, CSPG4, SUN2, RASA4DP, VWF, SMTN, MYL9, DAAM2, CACNA1H, PLIN4, NKD1, FHL1, MFAP3L, ZFAT, ZBTB47, MAMDC2, KCNMA1, RP11-541E12.1, CILP, SYNM, IRAK3, LMOD1, MTURN,
CORO6, TCAF1P1, MICAL2, CTC-325H20.7, FLNC, PALLD, MYH11, BEND3P3, CTD-2262B20.1, GAS6, CDK3, SVIL, LTBP2, BMP6, HSPB7, TPM1, HMCN2, MYOC, RP11-442P12.2, RP11-269G24.8, CACNA1C, ARL6IP1P2, RP11-715L17.1, RP11-324F21.1, RP11-381O7.3,
RP11-149F8.3, EIF4EP5, RP5-1092L12.2, LARP1BP1, TLN1, FOXD1, INPP5A, NAV2, C4B_2, MIPEPP3, ADPRHL1, PIGCP1, GSN, TMEM252, SYNPO2, ATL3, OGFRL1, SOD3, CHRDL1, RP11-1305N21.3, NT5DC3, PRUNE2, RBBP4P1, TNS1, ARHGEF25,
CBX7, HMCN1, IRAG1, ZDHHC4P1, CLIC4, PLEKHO1, PGM5, AMOTL1, NRP2, RP11-903H12.5, RP11-467H10.1, PRICKLE2, RP11-611O2.3, JPH2, GPX3, IDI2, MAOA, IBSP, HAPSTR1, F8, RP11-848G14.2, SORBS1, GALNT2, AC013461.1, C3,
PINK1, RP11-41L14.1, RP11-748H22.1, IL6ST, AGO2, STON1-GTF2A1L, TACC1, ITGA7, AOC3, SFRP5, RP11-458D21.5, PKHD1L1, ZSWIM8, LONRF3, GTF2IP12, TBX5, LGALS9B, TREM2, RP11-548K12.1, KIAA0040, SCN4A, YAP1, CYP2T3P, KRT8P46, PDXDC1,
SLCO4A1, COL4A6, ACTG1P10, NIBAN1, PRELP, RP11-123K3.4, ST6GALNAC6, AC004985.12, RP11-330M2.4, CNN1, RP11-1280N14.3, LPP, TRIOBP, NMRK2, HLF, C6orf47, ANTXR2, FKBP5, ILK, RP13-36G14.3, TMTC1, CASQ2, ADCY5, TNXB, SPDYE2B,
PTPRQ, RP11-497H16.7, HSPB3, DHX40P1, KRT18P60, CAMTA2, RAI2, KLHL38, DHH, ITGA5, CCDC69, LRRC37A15P, DIO3, KRT8P47, RP11-775J23.2, SIGLEC6, HSPB8, TAOK1, CSPG4P11, RP11-114M1.3, RP11-578F21.10, MYLK, UHRF2P1, PER3, RP11-47G11.2,
FCGR2B, PTPRB, GCOM1, DMD, PIK3R5, CPEB2, ZNF316, OPLAH, STEAP4, HSPG2, RP11-274B21.12, CPO, HMGN1P3, MBNL1, ZHX3, RNF126P1, SLC27A6, ADH1B, RP11-730A19.9, NUTM2B, DOCK11, MAFIP, ADARB1, MAGEB17, SYS1-DBNDD2,
FMO2, HSD3BP5, CTD-2575K13.6, ZNF512, RGS5, GRPR, PODN, FBXO32, UBE2L2, NDRG2, AC092835.2, NUMA1, RP11-23J9.7, RP11-119D9.4, SPDYE18, AC093724.2, LAMA2, WDR81, OR2C3, SKOR1, RP11-100G15.12, PRR13P1, GALNT15, ASS1P1, GPAT3,
AGTR1, FAM151A, TTC36, KIF1C, HCG9P5, ZNF727, AQP1, TRIM17, ENPP7P4, CCM2L, CSPG4P13, AC004381.8, KRT18P7, CTB-75G16.1, RP11-184J23.2, CCND2P1, GPR79P, RBBP4P2, DDIT4L, RP13-210D15.9, RP11-346J10.2, IDO1, MYOT, DNASE1L1, RP11-407P15.1,
ST3GAL1P1, RP11-343C2.9, NUP210P3, PRSS51, AC010547.9, RP11-346M5.1, PPP1R9B, PPP1R12B, RSU1P3, RNF166, PKD1L3, ASB5, RP11-403I13.4, RPL23AP1, UBE2L4, CCDC196, TPM2, AC013264.1, AC007389.1, ADAM21, LDHAL6B, GRIFIN, RP11-403P17.5, RP11-690I21.3, RP11-231I13.2,
MRPS6P2, ATP8B2, CTC-250P20.2, BMS1P7, IGKJ4, HPD, TPBGL, IGKJ2, RP11-69H7.2, ALDH3B1, ARHGEF17, FDPSP7, ZNF101P2, CDRT15, ANKRD20A17P, GCSHP3, MT1X, AC055876.1, XXBAC-BPG181B23.6, IGKJ1, RP11-508N22.9, CTD-2547E10.6, TTN, ACOT6, ACSM5
